# dendritic spine maintenance

Organism: Drosophila melanogaster
Source: Gene Ontology annotations
Aspect: biological process
Evidence codes: IBA biological aspect of ancestor

The organization process that preserves a dendritic spine in a stable functional or structural state. A dendritic spine is a specialized protrusion from a neuronal dendrite and is involved in synaptic transmission.

Genes annotated directly (1):
- PICK1 (Protein interacting with C kinase 1): involved in, IBA

Identifier: GO:0097062
Parent terms: is a cellular component maintenance; is a dendritic spine organization
